presynapse
Sus scrofa, Gene Ontology annotations

The part of a synapse that is part of the presynaptic cell.

Identifier: GO:0098793
Synonyms: presynaptic terminal
Parent terms: is a cellular anatomical structure; part of synapse
Child terms with annotated genes: synaptic vesicle (129); presynaptic membrane (95); terminal bouton (25); axon terminus (51); presynaptic active zone (48); presynaptic endosome (5); presynaptic endocytic zone (5); presynaptic cytosol (13); presynaptic cytoskeleton (2)
Aspect: cellular component
Evidence codes: IBA biological aspect of ancestor; IEA electronic annotation; ISS sequence or structural similarity

Genes annotated directly (6):
- HTR2A (5-hydroxytryptamine receptor 2A): located in, IEA; ISS
- RAB3A (RAB3A, member RAS oncogene family): located in, IEA; ISS
- SYNJ1 (synaptojanin 1): is active in, IBA | located in, IEA
- HIP1 (huntingtin interacting protein 1): is active in, IBA | located in, IEA
- AAK1 (AP2 associated kinase 1): located in, IEA; ISS | is active in, IBA
- SYNJ2 (synaptojanin 2): is active in, IBA | located in, IEA

Genes annotated directly: located in, IEA (93):
- ADCY1 (adenylate cyclase 1)
- ADORA2B (adenosine A2b receptor)
- ADRA2A (adrenoceptor alpha 2A)
- AP2A1 (adaptor related protein complex 2 subunit alpha 1)
- AP2A2 (adaptor related protein complex 2 subunit alpha 2)
- AP2B1 (adaptor related protein complex 2 subunit beta 1)
- AP2S1 (adaptor related protein complex 2 subunit sigma 1)
- APBA2 (amyloid beta precursor protein binding family A member 2)
- ARHGAP44 (Rho GTPase activating protein 44)
- ATP2B3 (ATPase plasma membrane Ca2+ transporting 3)
- ATP6V0A4 (ATPase H+ transporting V0 subunit a4)
- ATP6V0D1 (ATPase H+ transporting V0 subunit d1)
- ATP6V1A (ATPase H+ transporting V1 subunit A)
- ATP6V1H (ATPase H+ transporting V1 subunit H)
- BAIAP3 (BAI1 associated protein 3)
- BEST1 (bestrophin 1)
- BMP2K (BMP2 inducible kinase)
- BRSK1 (BR serine/threonine kinase 1)
- BSN (bassoon presynaptic cytomatrix protein)
- BTBD8 (BTB domain containing 8)
- C1QL1 (complement C1q like 1)
- CABP4 (calcium binding protein 4)
- CADPS (calcium dependent secretion activator)
- CADPS2 (calcium dependent secretion activator 2)
- CDH2 (cadherin 2)
- CHRD (chordin)
- CHRM2 (cholinergic receptor muscarinic 2)
- CHRNA1 (cholinergic receptor nicotinic alpha 1 subunit)
- CHRNA2 (cholinergic receptor nicotinic alpha 2 subunit)
- CHRNA3 (cholinergic receptor nicotinic alpha 3 subunit)
- CHRNA5 (cholinergic receptor nicotinic alpha 5 subunit)
- CHRNA6 (cholinergic receptor nicotinic alpha 6 subunit)
- CHRNB3 (cholinergic receptor nicotinic beta 3 subunit)
- CNR1 (cannabinoid receptor 1)
- CYP46A1 (cytochrome P450 family 46 subfamily A member 1)
- DGKI (diacylglycerol kinase iota)
- DIAPH1 (diaphanous related formin 1)
- DNAJC6 (DnaJ heat shock protein family (Hsp40) member C6)
- DNM1 (dynamin 1)
- DNM2 (dynamin 2)
- DOC2B (double C2 domain beta)
- DOC2G (double C2 domain gamma)
- EFR3A (EFR3 homolog A)
- ERC1 (ELKS/RAB6-interacting/CAST family member 1)
- ERC2 (ELKS/RAB6-interacting/CAST family member 2)
- FCHO2 (FCH and mu domain containing endocytic adaptor 2)
- FXR1 (FMR1 autosomal homolog 1)
- FXR2 (FMR1 autosomal homolog 2)
- GABBR1 (gamma-aminobutyric acid type B receptor subunit 1)
- GIT1 (GIT ArfGAP 1)
- GIT2 (GIT ArfGAP 2)
- GRIN3A (glutamate ionotropic receptor NMDA type subunit 3A)
- GRK2 (G protein-coupled receptor kinase 2)
- GRK3 (G protein-coupled receptor kinase 3)
- GRM2 (glutamate metabotropic receptor 2)
- KCNH1 (potassium voltage-gated channel subfamily H member 1)
- LIN7A (lin-7 homolog A, crumbs cell polarity complex component)
- LIN7B (lin-7 homolog B, crumbs cell polarity complex component)
- LIN7C (lin-7 homolog C, crumbs cell polarity complex component)
- MX1 (MX dynamin like GTPase 1)
- MX2 (MX dynamin like GTPase 2)
- NGFR (nerve growth factor receptor)
- NLGN1 (neuroligin 1)
- NLGN3 (neuroligin 3)
- OPHN1 (oligophrenin 1)
- PDZD11 (PDZ domain containing 11)
- PRRT2 (proline rich transmembrane protein 2)
- SCRIB (scribble planar cell polarity protein)
- SLC22A1 (solute carrier family 22 member 1)
- SLC22A2 (solute carrier family 22 member 2)
- SLC22A3 (solute carrier family 22 member 3)
- SLC29A4 (solute carrier family 29 member 4)
- SLC2A1 (solute carrier family 2 member 1)
- SLC32A1 (solute carrier family 32 member 1)
- SLC5A7 (solute carrier family 5 member 7)
- SLC6A4 (solute carrier family 6 member 4)
- SMCR8 (SMCR8-C9orf72 complex subunit)
- SNAP23 (synaptosome associated protein 23)
- SNAP25 (synaptosome associated protein 25)
- SNAP29 (synaptosome associated protein 29)
- SNCA (synuclein alpha)
- STXBP1 (syntaxin binding protein 1)
- STXBP2 (syntaxin binding protein 2)
- STXBP3 (syntaxin binding protein 3)
- SV2A (synaptic vesicle glycoprotein 2A)
- SYP (synaptophysin)
- SYT12 (synaptotagmin 12)
- SYT4 (synaptotagmin 4)
- TBC1D24 (TBC1 domain family member 24)
- TPRG1L (tumor protein p63 regulated 1 like)
- UNC13A (unc-13 homolog A)
- UNC13B (unc-13 homolog B)
- UNC13C (unc-13 homolog C)

Genes annotated directly: is active in, IEA (34):
CDK5R2, DNM3, S1PR3, CAP1, MGLL, DISC1, ARPC2, NPTX2, RPL22, AP1G1, DVL1, CNRIP1, PTK2B, EPS15L1, S1PR4, TRPC5, UBE2M, CNTN6, S1PR1, FBXO45, BACE1, RGS7BP, LRFN2, AP1S1, SPTBN2,
PPFIA4, GAD1, YWHAH, NPY5R, DGKQ, SEMA7A, HSPA8, KCNJ8, S1PR2

Genes annotated directly: is active in, IBA (5):
- SLC8A2 (solute carrier family 8 member A2)
- RNF216 (ring finger protein 216)
- DNAJC5 (DnaJ heat shock protein family (Hsp40) member C5)
- SH3GL1 (SH3 domain containing GRB2 like 1, endophilin A2)
- SH3GL3 (SH3 domain containing GRB2 like 3, endophilin A3)

Genes annotated directly: is active in, IEA | located in, IEA (4):
- CPLX1 (complexin 1)
- CPLX2 (complexin 2)
- SPHK1 (sphingosine kinase 1)
- PRSS12 (serine protease 12)

Further genes annotated to more specific terms (248):
SLC17A5 SYN1 SVOP ATP6V0A1 SV2C AP3D1 NECTIN1 SNAP91 TNN A0A287AA37 DAO LGI3 PIK3C3 MCTP1 CTNNB1 SYN3 MT3 ACTG1 SLC9A6 PNISR BDNF SEPTIN4 DOC2A ITSN1 HTR1B
SEMA4C PACSIN1 CPLX4 SLC17A6 ATP6V1C1 CHRNB2 C1QC FZD3 CNTN5 RAB3B F1SBX0 KCTD16 CNTNAP4 EFNB2 SYNGR2 FLRT2 PHAF1 PPFIA3 RGS9 ROR1 SCGN SYT2 SLC18B1 SLC6A17 PCDH17
PPFIA1 SLC18A3 SYT9 SLC35G2 SYAP1 TRAPPC4 TSPOAP1 TANC1 PIAS1 ATP6V0C KCTD12 PPT1 TRIO NRXN1 A0A287AG03 ATP6V1B2 EPHB2 PPFIBP2 LAMP5 KCNC2 CHRNA4 C9orf72 LPAR2 RNF112 CLCN3
ATM NRXN3 GRIK3 LRRK2 SYPL2 KCNA1 SLC1A1 HTT SNCG TAFA4 KCNC4 SEPTIN1 ATP2B2 ATP6AP2 MCTP2 ADGRL1 GAD2 GRIK2 ICA1 SV2B HCN1 AP2M1 GPR151 AMPH ATP6V1G2
SLC9B2 ATP2B1 CALB2 F1RQP6 NAPB SLC8A3 SENP1 NCSTN KCTD8 GRIN2A PHF24 RIMBP2 COPS4 BCL2L1 AP1B1 SYT5 GRIK4 SLC18A1 SYNGR1 RAB5A ATP6V1G1 STX2 NTM ADAM23 ZNRF2
PPP1R21 STON2 RAB26 BIN1 DLG2 CDK16 FUS A0A287B0H3 NTF4 NTRK2 CACNA1A RIMS1 VPS11 ADCY8 VAC14 SYN2 PI4K2A A0A287A4G3 SYNGR3 C1QA ANP32E NTS GABRR1 SLC1A6 SNAPIN
KCNA6 PDE2A STX12 TH DTNBP1 SLC35D3 CNTN1 GRIPAP1 SYNGR4 CLN3 SYT8 SLC17A7 IL31RA EPHA4 CPLX3 ROGDI ERBB4 CLTA GIPC1 TMED9 NEFL CHRNA7 STX11 CADM1 DRD2
LOC100155738 ATP6V1G3 NGF GRIK5 VWF CACNA2D1 LOC110261667 VAMP4 PNKD SYNDIG1 PPFIA2 FMR1 LAMP1 SNX4 SYT7 KCNJ9 TPBG SCAMP5 SLC6A3 SLC4A10 A0A287BRA2 SENP7 SLC18A2 SCAMP1 PRKCG
COPS5 SLC17A8 CACNA2D3 STX1A ERBB2 NPFF FGD4 LRFN3 EGFLAM TRIM9 IGSF21 RAB3GAP2 TMEM163 SEPTIN5 RPH3A SENP5 MYO6 SYT13 KCNJ3 NAPA SYNPR KCNC1 OTOF SUMO3 SLC6A2
RIMS3 MICAL1 PIAS3 EFNB1 CADM3 ACTB KIRREL3 PTPRF RABAC1 NTF3 SYPL1 GRM3 TENM2 ITGA3 NTNG2 STX7 BORCS5 SYT1 ATP6V1F SLC35F1 RAB3D TMEM230 KCNC3
